Organism: Dictyostelium discoideum
Source: Gene Ontology annotations
Aspect: biological process
Evidence codes: IBA biological aspect of ancestor

Genes annotated directly (1):
- DDB_G0280421 (hypothetical protein): involved in, IBA

GO term: regulation of mitochondrial ATP synthesis coupled proton transport
Any process that modulates the frequency, rate or extent of mitochondrial ATP synthesis coupled proton transport.
Identifier: GO:1905706
Parent terms: is a regulation of ATP biosynthetic process
Regulates: regulates proton motive force-driven mitochondrial ATP synthesis
